spindle assembly (GO:0051225)
Danio rerio, FishEnrichr library GO Biological Process 2018

Set type: genes annotated to a Gene Ontology biological process

Genes (29):
birc5a, stil, znf207a, spice1, bccip, tubgcp5, haus6, mapre1a, tubgcp4, kif11, znf207b, si:ch211-153a8, mapre3b, mapre2, xiap, mapre1b, mapre3a, birc7, birc2, haus1, birc5b, tubgcp3, kifc1, cenpw, tubgcp2,
si:ch1073-365p7, arhgef10, tubg1, cep63
